Organism: Gallus gallus
Source: Gene Ontology annotations
Aspect: biological process
Evidence codes: IBA biological aspect of ancestor; IEA electronic annotation

Genes annotated directly (5):
- DNM1L (dynamin 1 like): involved in, IEA
- HAP1 (huntingtin associated protein 1): involved in, IBA
- MSTO1: involved in, IEA
- TRAK1 (trafficking kinesin protein 1): involved in, IBA
- TRAK2 (trafficking kinesin protein 2): involved in, IBA

Further genes annotated to more specific terms (4):
- PKD1 (polycystin 1, transient receptor potential channel interacting)
- CLUH (clustered mitochondria homolog)
- LRRK2 (leucine rich repeat kinase 2)
- EPCIP (exosomal polycystin 1 interacting protein)

GO term: mitochondrion distribution
Any process that establishes the spatial arrangement of mitochondria between and within cells.
Identifier: GO:0048311
Synonyms: distribution of mitochondria; mitochondrial distribution
Parent terms: is a mitochondrion localization
Child terms with annotated genes: intracellular distribution of mitochondria (3); mitocytosis (2)
